PMC10363146-41598 2023 38681 MOESM1 ESM.pdf-330-CEBPD CEBPD
Homo sapiens, Enrichr library Rummagene transcription factors

Study: PMC10363146
Set type: gene sets mined from supplementary tables of open-access papers
Resource: https://rummagene.com/

Genes (29):
EPC2, BZW1, GTF3C3, TXLNG, MID2, PTPN12, ICAM1, PLAC8, ZNF410, AGO2, TNFRSF10D, RNF139, DARS1, TNFRSF10C, WEE1, SRSF3, HBEGF, IFITM5, TNFRSF10A, MORF4L2, TMEM209, HES1, EIF3J, SLC25A32, TNFRSF10B,
SDE2, URB2, IL1B, RPS13
